# phosphofructokinase activity

Organism: Homo sapiens
Source: Harmonizome dataset GO Molecular Function Annotations 2023
Set type: molecular function
Association: gene-molecular function associations from curated gene annotations
Measurement: association by literature curation

Catalysis of the transfer of a phosphate group, usually from ATP, to a fructose substrate molecule. (Gene Ontology, GO_0008443)

Genes (7):
PFKM, PFKL, PFKP, PFKFB1, PFKFB4, PFKFB2, PFKFB3

Link: http://amigo.geneontology.org/amigo/term/GO:0008443
